# spindle organization (GO:0007051)

Organism: Drosophila melanogaster
Source: FlyEnrichr library GO Biological Process GeneRIF Predicted zscore
Set type: genes predicted for the term from their co-expression with genes already linked to it

Genes (18):
Atg16, pav, mei-S332, BubR1, FLASH, cmet, sti, ball, Klp67A, Iswi, ana1, Eb1, rept, tant, cnn, Myb, nesd, Ube3a
